microRNA set: CASP7
Species: Homo sapiens
Database: miEAA, miRTarBase mature

microRNAs (11):
- hsa-miR-146a-5p
- hsa-miR-34a-5p
- hsa-miR-26b-5p
- hsa-miR-122-5p
- hsa-miR-215-5p
- hsa-miR-192-5p
- hsa-miR-106b-5p
- hsa-miR-224-5p
- hsa-miR-484
- hsa-miR-106a-5p
- hsa-miR-132-3p
